Disease: childhood absence epilepsy
Species: Mus musculus
Database: Alliance of Genome Resources disease annotations
Description: A childhood electroclinical syndrome that is characterized by brief and frequent absence seizures in children with age of onset between four and ten years.
Identifier: DOID:1825
Synonyms: akinetic petit mal; atonic absence seizure; atypical absence epilepsy; childhood absence epilepsies; minor epilepsies; Minor Epilepsy
Parent terms: is a childhood electroclinical syndrome
Evidence codes: IEA electronic annotation

Associated genes (14):
- Mmp9 (matrix metallopeptidase 9): marker via orthology, IEA based on Mmp9 (Rno)
- Gabrb3 (GABRB3, gamma-aminobutyric acid type A receptor subunit beta 3): implicated via orthology, IEA based on GABRB3 (Hsa)
- Cacna1h (calcium channel, voltage-dependent, T type, alpha 1H subunit): implicated via orthology, IEA based on CACNA1H (Hsa)
- Hcn1 (hyperpolarization activated cyclic nucleotide gated potassium channel 1): implicated via orthology, IEA based on Hcn1 (Rno)
- Gabrg2 (gamma-aminobutyric acid type A receptor, subunit gamma 2): implicated via orthology, IEA based on GABRG2 (Hsa)
- Grik1 (glutamate receptor, ionotropic, kainate 1): implicated via orthology, IEA based on GRIK1 (Hsa)
- Glud1 (glutamate dehydrogenase 1): marker via orthology, IEA based on Glud1 (Rno)
- Cacng2 (calcium channel, voltage-dependent, gamma subunit 2): marker via orthology, IEA based on Cacng2 (Rno)
- Htr7 (5-hydroxytryptamine (serotonin) receptor 7): implicated via orthology, IEA based on Htr7 (Rno)
- Gabra1 (gamma-aminobutyric acid type A receptor subunit alpha 1): implicated via orthology, IEA based on GABRA1 (Hsa)
- Cacna1a (calcium channel, voltage-dependent, P/Q type, alpha 1A subunit): implicated via orthology, IEA based on Cacna1a (Rno)
- Cacng3 (calcium channel, voltage-dependent, gamma subunit 3): implicated via orthology, IEA based on CACNG3 (Hsa)
- Lgi4 (leucine-rich repeat LGI family, member 4): implicated via orthology, IEA based on LGI4 (Hsa)
- Slc2a1 (solute carrier family 2 (facilitated glucose transporter), member 1): implicated via orthology, IEA based on SLC2A1 (Hsa)
